Organism: Homo sapiens
Source: miEAA, NPInter precursor

microRNAs (1):
- hsa-mir-222

microRNA set: ERCC6L
